# cytoplasmic vesicle part

Organism: Homo sapiens
Source: Harmonizome dataset COMPARTMENTS Text-mining Protein Localization Evidence Scores
Set type: cellular component
Association: protein-cellular component associations from automated text-mining of biomedical literature
Measurement: association by text-mining

Any constituent part of cytoplasmic vesicle, a vesicle formed of membrane or protein, found in the cytoplasm of a cell. (Gene Ontology, GO_0044433)

Genes (906):
ARF1, MYO1G, GP2, ACR, AKAP13, ARHGAP45, COPE, HAS1, COPB2, PLOD1, SPAM1, KRT38, RAB3A, HLA-A, CD46, SYP, VPS53, DBH, CDKN2A, VPS54, VPS52, ARF3, RAB3D, RAB1B, SAR1A,
ARFGAP2, ACRV1, DNAH8, RAP2B, NSF, SNAP91, VAPA, SLC18A2, SEC13, MSH6, ANXA4, ANXA7, COPA, AP2B1, SCG3, KRT37, ZPBP, AP1M2, KRT36, AP2M1, SLC11A1, RAB27A, LAMP1, TYR, SYNPR,
MGAM, SEC24B, GOLPH3, CALM3, DECR1, CALM2, ARF4, CALM1, SYT1, STON2, ATP12A, ATP4A, ARFGAP3, CPE, SYCN, SEC24D, SPACA1, SYN1, DNAJC6, ZP3, ADM, TYRP1, VAMP3, TF, MLPH,
RPH3A, HLA-C, SEC24C, ADORA3, COPB1, ARHGAP23, CYP51A1, COPG2, ARPP21, CHGA, TGOLN2, ATP6AP1, COPZ2, EPS15, ZP2, LMAN1, RAB3C, RAB2A, ARHGAP20, SLC11A2, ARHGAP25, ARHGAP12, ARHGAP19, UGT2B17, CGB5,
CGB7, CYTH1, OCA2, EEA1, HSPA8, AMPH, CGB3, CGB8, SLC30A10, ACRBP, BATF2, RCAN1, PLA2G1B, STX6, CD4, CYP26A1, ARHGAP22, SUPT20H, ARF6, ARHGAP9, ABCA3, SPX, ARF5, PRDM11, GRK4,
STXBP1, STX10, CAGE1, AQP6, VAMP2, RAB26, MYO5A, ATP8A1, SNAP23, TMED10, SRGAP1, ARFIP1, TFRC, AGAP1, TMED2, ALB, COPZ1, PLD1, ARHGAP6, UBR7, CD63, CSN1S1, ODAPH, STX18, DNAJC5,
ATP6V0A1, NME1-NME2, ARHGAP26, CCK, NAPA, INS, GMIP, RAB1A, SLC35F1, PNLIP, A2M, CORO7, CHGB, TFAP2A, CANX, ICA1, TMEM190, STPG1, CDC42, HIP1, ASAP1, CALCRL, HMGA2, TBC1D10B, CD55,
FTL, BFSP2, RAB10, FTH1, VAMP1, PAM, SPACA4, NME2, KDELR1, NAV2, PMEL, SEC24A, ZNRF2, IZUMO1, CHN1, ZAN, KCNK3, SLC30A3, ESX1, ANXA1, RAMP2, ST8SIA5, ARHGAP27, ABCA7, SLC32A1,
ATP6V0E1, RAC2, ALPG, ALPL, ALPP, AP1G1, PACSIN3, UMOD, FURIN, MTBP, GAK, SRGAP3, ANXA3, HLA-B, SCYL1, ZNRF1, ARHGAP21, PEX11B, CORO1A, RAB3B, ARHGAP15, SRC, SLC48A1, ADCY2, POMC,
ATP11A, ARHGAP24, EPN1, SYT2, ARHGAP17, IGLV1-50, PSMD8, AP3B2, ARHGAP5, GSTA2, SYTL1, RHOU, HYAL4, LYST, RAB28, PGRMC1, TEKT3, DHX9, SLC30A8, ANXA2, SPACA3, AIP, STX3, ARCN1, SCAMP2,
NT5E, SEH1L, PIK3C3, SEC31B, RAB5A, STYX, AAK1, SYK, NUP85, WDR72, RABEP1, GLB1, GSTA3, GSTA4, SYPL1, ARHGAP4, HBA2, ZPBP2, GSTA1, SEC23A, PLCB1, SV2A, ZG16B, GPR15, HAL,
M6PR, PIK3R1, INPP5B, AQP1, PROC, ADAR, PIK3R2, SSR1, PRF1, ERVW-1, MAFG, STX1A, LRRC32, HBA1, LPO, LMAN2, PTPRN, UHMK1, ATN1, NCDN, SELP, PLIN3, AP1B1, CST3, C4BPA,
ZNF77, SYN3, GSN, LTF, ARHGAP10, PI4KA, CTSB, AZU1, FGR, MIDN, CD59, STX1B, TH, SLC6A4, ACP3, MIA2, TEX101, STARD8, SPINK2, NUP107, ALLC, HSPA4, DRD3, GALNT3, LHPP,
CHN2, SCG2, RAB27B, AGBL4, CPLX2, CTSD, MPO, GAPVD1, DPEP3, AZIN1, PCSK2, TRAC, DPEP2, C4B, DAB2, VAMP4, CAPN8, MYO1E, KCNK9, PENK, RACK1, STX16, MYO1C, CAT, KLHL12,
NLRX1, TLR2, TEKT1, AHRR, MREG, PLD2, CRISP2, PICALM, RER1, SCARF1, ABCB11, NUP133, SLC18A3, RAB15, RASGRP3, SYT3, CEL, HCK, LDLRAP1, DHX36, RAB13, CPB1, MAN2B1, PI3, ITGA2,
PDE4C, ENTPD1, RAB20, SOD2, SNX33, ACE, DCTN1, NPDC1, PRB3, UTY, TSPAN7, CSTA, ST8SIA6, RACGAP1, SLC2A8, KRT32, SCNN1G, KRT35, KIF13A, SLC2A12, SLC9B2, GSTM1, ARHGAP18, SIGLEC7, AP1AR,
ADORA2B, MAFF, CD207, CERS2, SYNRG, GCM2, NECAP1, SYNJ1, C19orf48P, TXNDC17, LY9, DDX56, PDCD6IP, ST8SIA4, PDGFB, ULBP2, KRT75, BOLL, ADRB2, BCL2A1, MAF, FIG4, PIP5K1C, KRT31, RD3,
GCNT1, HPCA, CTSH, WDR36, SEC31A, PGAP3, ARRB1, CPA2, NTS, DNAJA2, NUP37, ARAP1, HYAL1, HELB, SOS1, AP1M1, CD80, KLC2, ST6GAL1, PPAN, DDX1, COPG1, CDK13, HACD3, TECR,
FLNB, NTSR1, GADD45A, GSAP, ARHGAP1, HLA-DQB1, MAFB, RDH5, MIA3, CDK20, AP2S1, TRIM10, CPA1, TRIM26, DNPH1, RBBP9, CLPS, TRIM15, RPS13, AP1S1, PREB, ARSA, SSX2IP, RFK, NAPG,
ARFRP1, EDF1, KLC3, CLEC3A, PIP4K2A, DVL2, DBN1, CLEC2B, CLEC10A, PCLO, DCD, NEUROG1, INPP5J, CABIN1, SPINT1, RTN1, RPL3, RAMP1, ST8SIA2, TFIP11, EFS, SNAPIN, SYT6, RBBP7, VEZT,
BBS2, SRI, RNH1, VAMP7, GYPA, STX17, MAP9, PNPLA2, SNX9, EXT2, RAP1A, GNAZ, ABCB9, GZMM, PLAUR, PHB2, CREB3L4, TBC1D10A, RAF1, KRT83, NDN, ANXA11, HLA-DRB1, TXN, NUP153,
PLA2G5, KLB, DENND1A, OSGEP, PLS1, GFER, IRGM, CARS1, CBR1, ABAT, GLA, HPD, FBXO17, GGA3, SNAP25, CTSL, XDH, DRD4, CYP1A2, DDIT3, RAMP3, OCRL, SARS1, SYN2, P4HTM,
GCDH, STX2, MYO7A, TPRG1L, TARP, FYB1, VWF, SSR2, RAB12, IL2, HSPA1B, ABCA12, BET1, SCFD1, ITGAM, TRIM32, UQCRFS1, PORCN, RGS19, DBNL, CTSG, PMP2, BICD2, GOSR2, SERPINC1,
YME1L1, HLA-DMA, TAP1, TALDO1, ANXA6, CD1B, RPL19, PLAT, FUCA1, PDE4B, KCNK6, FCGR2A, ADGRL4, NAGK, HERC1, KIF5C, GOLGA3, TAPBP, HOOK3, DMRT1, SMR3B, SLC25A17, CLCN1, CHDH, GLUL,
NT5C1A, BAIAP2L1, PLG, KCNJ4, RNF19A, GOPC, ENTPD8, PGAM1, LAMP2, IL4R, CD19, REG1A, BTK, MYO1B, GRIK4, PAEP, CALCOCO2, UNC13B, HIP1R, SLPI, PER3, DSE, EXT1, RAB5B, VPS33B,
PSMC3, PSMA1, ENTPD3, SH2D1A, REG3A, PCSK6, MSMB, SNX3, C4A, HCFC1, CPD, KRT84, NMS, SORL1, AMPD2, PDE1A, KCNJ3, SH3GL2, SYBU, DPEP1, NPTXR, NUMB, RAC3, DNM3, RILP,
RAC1, KCNQ1, ENGASE, GRIP1, ARFIP2, UBA1, PRIMA1, COG4, TRPV4, ESPN, SERPINB1, GAD2, TSPO, CD9, RAPGEF3, GJA4, NOXA1, USP5, HSPA9, UCHL3, SLC17A7, BLOC1S6, GRIK1, STOM, FCN1,
RAB6A, PLIN2, AQP5, STT3A, SLC20A1, NPS, GGA1, RNASEH2A, HSPA1A, TRIP11, NOXO1, TRAPPC9, RBSN, DNAJB6, CKB, PDZK1, SELENBP1, CDK5R1, DYSF, UGDH, BPI, MRM2, PLCZ1, SST, SERPINA4,
FLOT1, CAND1, ESD, FOXG1, GCNT4, RICTOR, PGAM2, NCS1, MRS2, MRPL58, SREBF2, PDE4D, RAB11B, AP3B1, RASD1, CYBB, TFR2, SFTPC, BICD1, CCNE1, FOXL2, STX5, PROS1, BPGM, APBA3,
MALT1, ERP29, KLRC3, ADAM2, PEX3, GCNT2, TPPP, RAB43, FGF7, F3, SLC25A3, NPEPPS, MIP, SCAP, NAGA, OVGP1, TUBA1A, MVP, RHO, MYO1A, MNT, ATR, DPP7, F2, GDI2,
CHKA, KTN1, GIPC1, PSEN1, HLA-E, UBA52, MYO5B, EXOC3, CR1, FOXP3, PCCA, POU2F3, FABP3, PTPN9, PAH, RAP1GAP, PCSK1, BOC, PSMA2, USE1, ITGB8, FUT4, MDH2, MDH1, MARCKSL1,
GPHN, SERPINB8, SCARB2, PACSIN1, ESPL1, RTKN, DTNBP1, CLIC1, CYBA, BLOC1S2, NDUFAB1, F2R, DNAI1, PTPRF, CDC16, NOD2, C1R, PPBP, NME1, PLCD1, SCAMP1, OGDH, GUSB, AKAP12, ITGA2B,
PKN1, DCSTAMP, PSMD4, SYT4, SERPINA5, INPP5D, YES1, BMP1, VAMP8, C1S, PPFIA3, TMSB4X, TRH, CD68, MGAT4C, MARCKS, SV2B, PTMS, CPA6, TRPV2, RPE65, POU4F1, EZR, MITF, CPLX1,
SLC30A4, SLC5A7, TBX1, PPFIA1, APC, PRDX5, PGD, VCP, EDN1, ADCY4, CDIPT, NEDD4L, CLPB, PTPA, MMRN1, ADCY7, CALCA, UNC13A, MTA1, DNTT, GHRHR, ACP2, PYY, TRAF1, SGK1,
GPR162, TNFRSF14, NAGLU, IGF2R, BIN1, ADCY5, RCVRN, SEMG1, VGF, HAND2, NME3, MYO10, GJA1, IFT122, ADCY3, KLK1, PGR, CKM, PER2, PIGR, ADCY1, IFI30, COG2, NME4, STING1,
CD164, MBTPS1, WASL, ABCG4, BCS1L, ADCY9, UBC, CHAT, LGALS3, CAMP, IGHV3-30, HNF1A, YKT6, CD79A, SNORA29, TLR9, CLINT1, IL2RA, PLSCR1, ADGRL1, MMD, HGS, SSB, DNM1, RPS27A,
ITPR3, PTPRD, CAPN2, MCOLN1, SEBOX, VDAC2
